# GNF-PF-5007

Organism: Homo sapiens
Source: DGIdb

Targets (8):
- MAPT (microtubule associated protein tau): DTC
- CBX1 (chromobox 1): DTC
- BAZ2B (bromodomain adjacent to zinc finger domain 2B): DTC
- APAF1 (apoptotic peptidase activating factor 1): DTC
- KDM4A (lysine demethylase 4A): DTC
- ATAD5 (ATPase family AAA domain containing 5): DTC
- EYA2 (EYA transcriptional coactivator and phosphatase 2): DTC
- NSD2 (nuclear receptor binding SET domain protein 2): DTC
